microRNA set: Clpb
Species: Mus musculus
Database: miEAA, miRTarBase mature

microRNAs (1):
- mmu-miR-129-5p
